B cell, Kidney (part 2 of 2)
Homo sapiens, CellMarker 2.0

Cell Ontology: CL:0000236
Papers: Macrophage subclasses and proliferation in childhood IgA glomerulonephritis. American journal of kidney diseases : the official journal of the National Kidney 2001 (PMID 11273870) | Molecular phenotypes of acute rejection predict kidney graft prognosis. Journal of the American Society of Nephrology : JASN 2009 (PMID 19797166) | Human proximal tubule epithelial cells modulate autologous B-cell function. Nephrology, dialysis, transplantation : official publication of the European Dialysis and Transplant Association 2015 (PMID 26058593) | Plasma Soluble (Pro)renin Receptor Reflects Renal Damage. PloS one 2016 (PMID 27228084) | Single-cell transcriptomes from human kidneys reveal the cellular identity of renal tumors. Science (New York, N.Y.) 2018 (PMID 30093597) | The immune cell landscape in kidneys of patients with lupus nephritis. Nature immunology 2019 (PMID 31209404) | Phosphatidylethanolamine binding protein-4 (PEBP4) is increased in IgA nephropathy and is associated with IgA-positive B-cells in affected kidneys. Journal of autoimmunity 2019 (PMID 31402200) | Immune Cell Infiltrate in Chronic-Active Antibody-Mediated Rejection. Frontiers in immunology 2020 (PMID 32117198)
Tissue: Kidney
Condition: normal

Marker genes, continued:
- FCRL2: single-cell sequencing (PMID 30093597)
- LAPTM5 (lysosomal protein transmembrane 5): single-cell sequencing (PMID 30093597)
- STRBP: single-cell sequencing (PMID 30093597)
- IFT57: single-cell sequencing (PMID 30093597)
- SLC2A6: single-cell sequencing (PMID 30093597)
- PXK: single-cell sequencing (PMID 30093597)
- TIMD4 (T cell immunoglobulin and mucin domain containing 4): single-cell sequencing (PMID 30093597)
- SNRNP70: single-cell sequencing (PMID 30093597)
- SCIMP: single-cell sequencing (PMID 30093597)
- PCDH9: single-cell sequencing (PMID 30093597)
- COL19A1: single-cell sequencing (PMID 30093597)
- GNB5: single-cell sequencing (PMID 30093597)
- SLC35F2: single-cell sequencing (PMID 30093597)
- EGLN1: single-cell sequencing (PMID 30093597)
- NCF1: single-cell sequencing (PMID 30093597)
- DERL3 (derlin 3): single-cell sequencing (PMID 30093597)
- ZNF107: single-cell sequencing (PMID 30093597)
- IGFBP4: single-cell sequencing (PMID 30093597)
- NSA2: single-cell sequencing (PMID 30093597)
- PRCC: single-cell sequencing (PMID 30093597)
- DMTN (dematin actin binding protein): single-cell sequencing (PMID 30093597)
- CAMK1D (calcium/calmodulin dependent protein kinase ID): single-cell sequencing (PMID 30093597)
- SYPL1 (synaptophysin like 1): single-cell sequencing (PMID 30093597)
- CD24: single-cell sequencing (PMID 30093597)
- RHOH: single-cell sequencing (PMID 30093597)
- ATF7IP2: single-cell sequencing (PMID 30093597)
- GMPPB: single-cell sequencing (PMID 30093597)
- LRWD1: single-cell sequencing (PMID 30093597)
- TAF7: single-cell sequencing (PMID 30093597)
- CD37: single-cell sequencing (PMID 30093597)
- ZBTB32: single-cell sequencing (PMID 30093597)
- E2F5 (E2F transcription factor 5): single-cell sequencing (PMID 30093597)
- H4C3: reported as HIST1H4C; single-cell sequencing (PMID 30093597)
- PIERCE2: single-cell sequencing (PMID 30093597)
- DAAM1: single-cell sequencing (PMID 30093597)
- NKX6-2 (NK6 homeobox 2): single-cell sequencing (PMID 30093597)
- CLDN10: single-cell sequencing (PMID 30093597)
- PAWR: single-cell sequencing (PMID 30093597)
- TKFC: single-cell sequencing (PMID 30093597)
- CD200: single-cell sequencing (PMID 30093597)
- NEK8: single-cell sequencing (PMID 30093597)
- DPY30: single-cell sequencing (PMID 30093597)
- SMC6: single-cell sequencing (PMID 30093597)
- OSBPL10: single-cell sequencing (PMID 30093597)
- TSPAN1: single-cell sequencing (PMID 30093597)
- ACP5: single-cell sequencing (PMID 30093597)
- TMEM156: single-cell sequencing (PMID 30093597)
- KCNN4: single-cell sequencing (PMID 30093597)
- CH17-353B19.1: single-cell sequencing (PMID 30093597)
- FUT8 (fucosyltransferase 8): single-cell sequencing (PMID 30093597)
- MIXL1: single-cell sequencing (PMID 30093597)
- PLPP5: single-cell sequencing (PMID 30093597)
- IGLL5: single-cell sequencing (PMID 30093597)
- EVI2B: single-cell sequencing (PMID 30093597)
- CD82: single-cell sequencing (PMID 30093597)
- ZNF254: single-cell sequencing (PMID 30093597)
- CCDC191 (coiled-coil domain containing 191): single-cell sequencing (PMID 30093597)
- MBD4: single-cell sequencing (PMID 30093597)
- QPRT (quinolinate phosphoribosyltransferase): single-cell sequencing (PMID 30093597)
- AFF3: single-cell sequencing (PMID 30093597)
- PKIG: single-cell sequencing (PMID 30093597)
- SMCHD1: single-cell sequencing (PMID 30093597)
- HLA-DPA1: single-cell sequencing (PMID 30093597)
- ANK2: single-cell sequencing (PMID 30093597)
- RAB3GAP1: single-cell sequencing (PMID 30093597)
- NCOA3: single-cell sequencing (PMID 30093597)
- CDCA7L: single-cell sequencing (PMID 30093597)
- IGLL1: single-cell sequencing (PMID 30093597)
- CXCR5: single-cell sequencing (PMID 30093597)
- DDX3X (DEAD-box helicase 3 X-linked): single-cell sequencing (PMID 30093597)
- COQ4: single-cell sequencing (PMID 30093597)
- BCL2L11: single-cell sequencing (PMID 30093597)
- SLC6A19: single-cell sequencing (PMID 30093597)
- JCHAIN: single-cell sequencing (PMID 30093597)
- LYPLA1: single-cell sequencing (PMID 30093597)
- HVCN1: single-cell sequencing (PMID 30093597)
- NBEAL1: single-cell sequencing (PMID 30093597)
- HOXB6: single-cell sequencing (PMID 30093597)
- VAV3-AS1: single-cell sequencing (PMID 30093597)
- MEF2A: single-cell sequencing (PMID 30093597)
- EXOSC10: single-cell sequencing (PMID 30093597)
- DRAM2: single-cell sequencing (PMID 30093597)
- IGHG3: single-cell sequencing (PMID 30093597)
- NUP88: single-cell sequencing (PMID 30093597)
- RAD50: single-cell sequencing (PMID 30093597)
- SDHB: single-cell sequencing (PMID 30093597)
- SNHG7: single-cell sequencing (PMID 30093597)
- TCF4: single-cell sequencing (PMID 30093597)
- RCL1: single-cell sequencing (PMID 30093597)
- CYFIP2: single-cell sequencing (PMID 30093597)
- COBLL1: single-cell sequencing (PMID 30093597)
- IGHM: experiment (PMID 30093597); single-cell sequencing (PMID 30093597)
- TSPAN3: single-cell sequencing (PMID 30093597)
- PTPN6: single-cell sequencing (PMID 30093597)
- CFI: single-cell sequencing (PMID 30093597)
- EHMT1: single-cell sequencing (PMID 30093597)
- MTCH2: single-cell sequencing (PMID 30093597)
- OSBPL10-AS1: single-cell sequencing (PMID 30093597)
- TNFRSF13C: single-cell sequencing (PMID 30093597)
- HLA-DRA: experiment (PMID 30093597); single-cell sequencing (PMID 30093597)
- MOB3B: single-cell sequencing (PMID 30093597)
- TASP1: single-cell sequencing (PMID 30093597)
- MT1E: single-cell sequencing (PMID 30093597)
- IGLC6: single-cell sequencing (PMID 30093597)
- TRAM2: single-cell sequencing (PMID 30093597)
- ITM2C: experiment (PMID 32754283); single-cell sequencing (PMID 30093597)
- WFS1 (wolframin ER transmembrane glycoprotein): single-cell sequencing (PMID 30093597)
- HLA-DQB1: single-cell sequencing (PMID 30093597)
- HADHB: single-cell sequencing (PMID 30093597)
- GAPT: single-cell sequencing (PMID 30093597)
- NR3C2: single-cell sequencing (PMID 30093597)
- MACROD2: single-cell sequencing (PMID 30093597)
- NME4: single-cell sequencing (PMID 30093597)
- RHCG: single-cell sequencing (PMID 30093597)
- H3C12 (H3 clustered histone 12): reported as HIST1H3J; single-cell sequencing (PMID 30093597)
- NIPAL4: single-cell sequencing (PMID 30093597)
- HLA-DMA: single-cell sequencing (PMID 30093597)
- NCF4: single-cell sequencing (PMID 30093597)
- IGHA1: single-cell sequencing (PMID 30093597)
- MEF2C: single-cell sequencing (PMID 30093597)
- TCF3: single-cell sequencing (PMID 30093597)
- HLA-DMB: single-cell sequencing (PMID 30093597)
- KCNK5: single-cell sequencing (PMID 30093597)
- NGLY1: single-cell sequencing (PMID 30093597)
- PRODH2 (proline dehydrogenase 2): single-cell sequencing (PMID 30093597)
- TP53INP1: single-cell sequencing (PMID 30093597)
- IGHV3-7 (immunoglobulin heavy variable 3-7): single-cell sequencing (PMID 30093597)
- CDHR5 (cadherin related family member 5): single-cell sequencing (PMID 30093597)
- ARL3: single-cell sequencing (PMID 30093597)
- EIF3F: single-cell sequencing (PMID 30093597)
- FAM177B: single-cell sequencing (PMID 30093597)
- SP140: single-cell sequencing (PMID 30093597)
- PLEKHF2: single-cell sequencing (PMID 30093597)
- TNFRSF13B: single-cell sequencing (PMID 30093597)
- PTPRK: single-cell sequencing (PMID 30093597)
- PAX5: single-cell sequencing (PMID 30093597)
- DAPP1 (dual adaptor of phosphotyrosine and 3-phosphoinositides 1): single-cell sequencing (PMID 30093597)
- COA5: single-cell sequencing (PMID 30093597)
- TLE1 (TLE family member 1, transcriptional corepressor): single-cell sequencing (PMID 30093597)
- GNG7: single-cell sequencing (PMID 30093597)
- ING5: single-cell sequencing (PMID 30093597)
- RABEP2: single-cell sequencing (PMID 30093597)
- STAP1 (signal transducing adaptor family member 1): single-cell sequencing (PMID 30093597)
- SYK: single-cell sequencing (PMID 30093597)
- TTN: single-cell sequencing (PMID 30093597)
- MYC: single-cell sequencing (PMID 30093597)
- MYBL2: single-cell sequencing (PMID 30093597)
- SEC62: single-cell sequencing (PMID 30093597)
- TIFA: single-cell sequencing (PMID 30093597)
- B3GALT6: single-cell sequencing (PMID 30093597)
- RAB30: single-cell sequencing (PMID 30093597)
- SP140L: single-cell sequencing (PMID 30093597)
- RNF170: single-cell sequencing (PMID 30093597)
- CXCR4: single-cell sequencing (PMID 30093597)
- FCHSD2: single-cell sequencing (PMID 30093597)
- RHEX: reported as C1orf186; single-cell sequencing (PMID 30093597)
- CDK14: single-cell sequencing (PMID 30093597)
- ID3: single-cell sequencing (PMID 30093597)
- BHLHE41: single-cell sequencing (PMID 30093597)
- LARP6: single-cell sequencing (PMID 30093597)
- CTXN3: single-cell sequencing (PMID 30093597)
- AKAP8L: single-cell sequencing (PMID 30093597)
- IFI27L1 (interferon alpha inducible protein 27 like 1): single-cell sequencing (PMID 30093597)
- GPRC5D: single-cell sequencing (PMID 30093597)
- RIC3: single-cell sequencing (PMID 30093597)
- PHACTR1: single-cell sequencing (PMID 30093597)
- TRAF5: single-cell sequencing (PMID 30093597)
- PFN2: single-cell sequencing (PMID 30093597)
- QRSL1: single-cell sequencing (PMID 30093597)
- BMP8B: single-cell sequencing (PMID 30093597)
- IGKV4-1: single-cell sequencing (PMID 30093597)
- CUL4B: single-cell sequencing (PMID 30093597)
- ACSM2B: single-cell sequencing (PMID 30093597)
- MRPL24 (mitochondrial ribosomal protein L24): single-cell sequencing (PMID 30093597)
- IGLC2: single-cell sequencing (PMID 30093597)
- FBL: single-cell sequencing (PMID 30093597)
- P2RX5: single-cell sequencing (PMID 30093597)
- ANAPC5: single-cell sequencing (PMID 30093597)
- PIGR: single-cell sequencing (PMID 30093597)
- UBE2J1: single-cell sequencing (PMID 30093597)
- CCDC81: single-cell sequencing (PMID 30093597)
- MPZL1: single-cell sequencing (PMID 30093597)
- ACSM2A: single-cell sequencing (PMID 30093597)
- DPAGT1: single-cell sequencing (PMID 30093597)
- IGKV3-20: single-cell sequencing (PMID 30093597)
- SLC44A1: single-cell sequencing (PMID 30093597)
- LY9 (lymphocyte antigen 9): single-cell sequencing (PMID 30093597)
- ORAI2: single-cell sequencing (PMID 30093597)
- MORN2: single-cell sequencing (PMID 30093597)
- CD52: single-cell sequencing (PMID 30093597)
- GRB2: single-cell sequencing (PMID 30093597)
- IGHA2: single-cell sequencing (PMID 30093597)
- NIBAN3: reported as FAM129C; single-cell sequencing (PMID 30093597)
- SUCO: single-cell sequencing (PMID 30093597)
- NAPSA: single-cell sequencing (PMID 30093597)
- SERTAD2: single-cell sequencing (PMID 30093597)
- CKAP4: single-cell sequencing (PMID 30093597)
- KLHL5: single-cell sequencing (PMID 30093597)
- SMIM14 (small integral membrane protein 14): single-cell sequencing (PMID 30093597)
- TMEM154: single-cell sequencing (PMID 30093597)
- APPL1: single-cell sequencing (PMID 30093597)
- CD27: experiment (PMID 26058593); single-cell sequencing (PMID 30093597)
- SCAF4: single-cell sequencing (PMID 30093597)
- CNR2: single-cell sequencing (PMID 30093597)
- GOLPH3L: single-cell sequencing (PMID 30093597)
- CCR7: single-cell sequencing (PMID 30093597)
- GRAP: single-cell sequencing (PMID 30093597)
- VOPP1: single-cell sequencing (PMID 30093597)
- PIP5K1B: single-cell sequencing (PMID 30093597)
- LGALS3BP: single-cell sequencing (PMID 30093597)
- HLA-DQA1: single-cell sequencing (PMID 30093597)
- HMGB3: single-cell sequencing (PMID 30093597)
- SEL1L3: single-cell sequencing (PMID 30093597)
- DYNC2I2: reported as WDR34; single-cell sequencing (PMID 30093597)
- TXNDC11: single-cell sequencing (PMID 30093597)
- CD74: single-cell sequencing (PMID 30093597)
- HLA-DRB1: single-cell sequencing (PMID 30093597)
- SELENBP1 (selenium binding protein 1): single-cell sequencing (PMID 30093597)
- TCOF1 (treacle ribosome biogenesis factor 1): single-cell sequencing (PMID 30093597)
- RGMB: single-cell sequencing (PMID 30093597)
- CA2: single-cell sequencing (PMID 30093597)
- DLAT: single-cell sequencing (PMID 30093597)
- ARID5B (AT-rich interaction domain 5B): single-cell sequencing (PMID 30093597)
- GNG3: single-cell sequencing (PMID 30093597)
- IL7: single-cell sequencing (PMID 30093597)
- RNASET2 (ribonuclease T2): single-cell sequencing (PMID 30093597)
- NPIPB15: single-cell sequencing (PMID 30093597)
- BCL11A: single-cell sequencing (PMID 30093597)
- ANKRD13A: single-cell sequencing (PMID 30093597)
- TEFM: single-cell sequencing (PMID 30093597)
- DDC (dopa decarboxylase): single-cell sequencing (PMID 30093597)
- IGHV3-15: single-cell sequencing (PMID 30093597)
- BASP1: single-cell sequencing (PMID 30093597)
- TSHR: single-cell sequencing (PMID 30093597)
- WBP1: single-cell sequencing (PMID 30093597)
- C1GALT1: single-cell sequencing (PMID 30093597)
- EIF1AY: single-cell sequencing (PMID 30093597)
- MED22: single-cell sequencing (PMID 30093597)
- CYB561A3: single-cell sequencing (PMID 30093597)
- HHEX: single-cell sequencing (PMID 30093597)
- CIITA: single-cell sequencing (PMID 30093597)
- SEPTIN6 (septin 6): reported as Sep6; single-cell sequencing (PMID 30093597)
- NT5E: single-cell sequencing (PMID 30093597)
- EBF1: review (PMID 34843404)
- PRELID3B: single-cell sequencing (PMID 30093597)
- FCRL5: single-cell sequencing (PMID 30093597)
- MMP7: single-cell sequencing (PMID 30093597)
- BANK1: single-cell sequencing (PMID 30093597)
- CYSLTR1: single-cell sequencing (PMID 30093597)
- USO1: single-cell sequencing (PMID 30093597)
- NT5DC2: single-cell sequencing (PMID 30093597)
- ATP2B1: single-cell sequencing (PMID 30093597)
- TSPAN13: single-cell sequencing (PMID 30093597)
- THY1: single-cell sequencing (PMID 30093597)
- PNOC: single-cell sequencing (PMID 30093597)
- MYO1D: single-cell sequencing (PMID 30093597)
- IRF8: single-cell sequencing (PMID 30093597)
- BMP2K (BMP2 inducible kinase): single-cell sequencing (PMID 30093597)
- TCL1A: single-cell sequencing (PMID 30093597)
- RHBDD1: single-cell sequencing (PMID 30093597)
- IGKV1-12: single-cell sequencing (PMID 30093597)
- AP1B1: single-cell sequencing (PMID 30093597)
- RASGRP3: single-cell sequencing (PMID 30093597)
- CEP120: single-cell sequencing (PMID 30093597)
- PLP2: single-cell sequencing (PMID 30093597)
- NXPH4: single-cell sequencing (PMID 30093597)
- RNF25: single-cell sequencing (PMID 30093597)
- CTA-293F17.1: single-cell sequencing (PMID 30093597)
- RUBCNL: reported as KIAA0226L; single-cell sequencing (PMID 30093597)
- IFRD2: single-cell sequencing (PMID 30093597)
- R3HDM4 (R3H domain containing 4): single-cell sequencing (PMID 30093597)
- GEMIN8: single-cell sequencing (PMID 30093597)
- SOWAHD: single-cell sequencing (PMID 30093597)
- SAC3D1: single-cell sequencing (PMID 30093597)
- STX7: single-cell sequencing (PMID 30093597)
- ST6GAL1: single-cell sequencing (PMID 30093597)
- ACBD3: single-cell sequencing (PMID 30093597)
- CCDC50: single-cell sequencing (PMID 30093597)
- IGLC5: single-cell sequencing (PMID 30093597)
- EEF1G: single-cell sequencing (PMID 30093597)
- CCNB1 (cyclin B1): single-cell sequencing (PMID 30093597)
- ARHGAP24: single-cell sequencing (PMID 30093597)
- ZNF791: single-cell sequencing (PMID 30093597)
- BACH2: single-cell sequencing (PMID 30093597)
- RALGPS2: single-cell sequencing (PMID 30093597)
- CNR1: single-cell sequencing (PMID 30093597)
- DDX11: single-cell sequencing (PMID 30093597)
- KIZ: single-cell sequencing (PMID 30093597)
- PHGDH: single-cell sequencing (PMID 30093597)
- CCR10: single-cell sequencing (PMID 30093597)
- NIFK: single-cell sequencing (PMID 30093597)
- BLNK: single-cell sequencing (PMID 30093597)
- SPATC1L: single-cell sequencing (PMID 30093597)
- LHPP: single-cell sequencing (PMID 30093597)
- MIR29B2CHG: reported as C1orf132; single-cell sequencing (PMID 30093597)
- CCS: single-cell sequencing (PMID 30093597)
- HLA-DPB1: experiment (PMID 32754283); single-cell sequencing (PMID 30093597)
- KIF12: single-cell sequencing (PMID 30093597)
- PIM3: single-cell sequencing (PMID 30093597)
- CSNK1E: single-cell sequencing (PMID 30093597)
- Siglecg: review (PMID 34843404)
- ORC4: single-cell sequencing (PMID 30093597)
- SKIC3: single-cell sequencing (PMID 30093597)
- IARS1: reported as IARS; single-cell sequencing (PMID 30093597)
- DNAL1: single-cell sequencing (PMID 30093597)
- LGMN: single-cell sequencing (PMID 30093597)
- ABCB9: single-cell sequencing (PMID 30093597)
- CAPG: single-cell sequencing (PMID 30093597)
- NUS1: single-cell sequencing (PMID 30093597)
- RAD17: single-cell sequencing (PMID 30093597)
- NOC3L: single-cell sequencing (PMID 30093597)
- GGA2: single-cell sequencing (PMID 30093597)
- RB1: single-cell sequencing (PMID 30093597)
- CALB1: single-cell sequencing (PMID 30093597)
- PARP14: single-cell sequencing (PMID 30093597)
- TCEA1: single-cell sequencing (PMID 30093597)
- NUDT6: single-cell sequencing (PMID 30093597)
- CPNE5: single-cell sequencing (PMID 30093597)
- PLIN5 (perilipin 5): single-cell sequencing (PMID 30093597)
- ALG8: single-cell sequencing (PMID 30093597)
- RNASEH2B: single-cell sequencing (PMID 30093597)
- ALPL: single-cell sequencing (PMID 30093597)
- C11orf24: single-cell sequencing (PMID 30093597)
- GTF2H5: single-cell sequencing (PMID 30093597)
- FCMR: review (PMID 34843404)
- SIRT3: single-cell sequencing (PMID 30093597)
- ST6GALNAC4: single-cell sequencing (PMID 30093597)
